regulation of fat cell differentiation (GO:0045598)
Mus musculus, miEAA, GO Annotations indirect mature

microRNAs (21):
mmu-miR-124-3p, mmu-miR-129-5p, mmu-miR-146a-5p, mmu-miR-149-5p, mmu-miR-155-5p, mmu-miR-15a-5p, mmu-miR-17-5p, mmu-miR-1903, mmu-miR-199a-5p, mmu-miR-1a-3p, mmu-miR-23b-3p, mmu-miR-27a-3p, mmu-miR-27b-3p, mmu-miR-324-3p, mmu-miR-362-5p, mmu-miR-374b-5p, mmu-miR-375-3p, mmu-miR-692, mmu-miR-758-3p, mmu-miR-7b-5p, mmu-miR-9-5p
